HMT1
Saccharomyces cerevisiae, Enrichr library PPI Hub Proteins

Set type: proteins that physically interact with the named protein or belong to its complex
Resource: http://amp.pharm.mssm.edu/X2K

Genes (175):
ACE2, ACH1, AFG2, AFG3, AFR1, AGP2, AIM25, AIM26, AIR1, ALG9, APN2, ARK1, ASA1, ASI2, ASP1, ATG13, ATG2, AUS1, BCH2, BET2, BLM10, BNI1, BSC6, BUB1, CBC2,
CCH1, CDC23, CHS5, CIT1, CLB1, CLB3, CMS1, COX14, COX4, CRT10, CSI2, CSM1, CSM3, CTR9, CYK3, DFM1, DGR2, DSL1, DUG1, EAF1, EBS1, ECM9, ELP2, ETR1, FAR10,
FAR7, FBP1, FKS1, FKS3, FLO11, GCN2, GEM1, GEP5, GIM3, GIS4, GRX8, GTT2, HEM13, HIS1, HMT1, HNRNPK, HSP104, HSP30, HSP60, HSP78, HXT16, HXT3, IDH1, IFA38, IMA2,
IMG2, INP2, IRC25, IRC4, IST2, KAR4, KIN3, LIP5, LSC1, LSM5, MAK5, MCR1, MDM20, MED7, MOT3, MPP6, MRPL10, MRPL49, MRPS35, MSA1, MSD1, MSH1, MSS11, MSS4, NIS1,
NOT3, NPC2, NPL3, NTA1, NUT1, OKP1, ORC4, OXP1, PDC2, PEP7, PET122, PHM7, PHM8, PIR3, POP6, PPM2, PPT2, PRE8, PRM3, PSP2, PXA1, RAD17, RAD18, RAD5, RAD52,
RCF2, RFC4, RIM101, RIM4, RLI1, ROX3, RPC40, RPS23A, RRN5, RTG3, SAP30, SAS3, SCD6, SDH1, SDH7, SEC6, SEC9, SEF1, SEN15, SIP1, SIP5, SLS1, SMA1, SND3, SNP1,
SPH1, SPN1, SPO71, SPP382, SRP72, SSA1, SST2, STN1, SWF1, TAF4, TIM13, TIM50, TLD1, TRF5, TUB3, TUM1, UGX2, UME6, VID27, VIK1, VMA4, VPS4, YAP5, YRR1, ZRT2
